positive regulation of hydrolase activity (GO:0051345)
Danio rerio, FishEnrichr library GO Biological Process 2018

Set type: genes annotated to a Gene Ontology biological process

Genes (38):
ccl25a si:dkey-191g9 LOC100002392 rab3gap1 si:ch211-215c18 adcyap1b ccl36 LOC101884623 wrn ccl25b sec13 ccl20a ccl19b ccl38a chn1 thy1 ccl20b ccl19a ccl35 msh3 ccl39.6 ssbp1 zgc:110239 msh6 rgn
ccl32a cxcl32b rap1gds1 ccl44 si:dkeyp-69c1 dnajc24 ccl34b si:dkey-21e13 ralbp1 xcl32a adcyap1a msh2 ccl38
